Compound: ASTEMIZOLE
Species: Homo sapiens
Database: Probes & Drugs

Targets (83):
- ABCB1 (ATP binding cassette subfamily B member 1): biochemical pActivity 6.52; cellular pActivity 5.89
- ABCB11 (ATP binding cassette subfamily B member 11): biochemical pActivity 4.96; cellular pActivity 4.23
- ABCB1A: cellular pActivity 5.89
- ABCB1B: cellular pActivity 5.77
- ADORA3 (adenosine A3 receptor): biochemical pActivity 4.72; cellular pActivity 4.66
- ADRA1A (adrenoceptor alpha 1A): biochemical pActivity 6.86; cellular pActivity 6.15
- ADRA1B (adrenoceptor alpha 1B): biochemical pActivity 6.89
- ADRA1D (adrenoceptor alpha 1D): cellular pActivity 6.26
- ADRA2A (adrenoceptor alpha 2A): biochemical pActivity 5.2; cellular pActivity 5.53
- ADRA2B (adrenoceptor alpha 2B): cellular pActivity 5.59
- ADRA2C (adrenoceptor alpha 2C): biochemical pActivity 5.01; cellular pActivity 6.12
- ADRB1 (adrenoceptor beta 1): cellular pActivity 4.88
- ADRB3 (adrenoceptor beta 3): cellular pActivity 5.15
- AR (androgen receptor): biochemical pActivity 5.12
- CACNA1C (calcium voltage-gated channel subunit alpha1 C): biochemical pActivity 4.8; cellular pActivity 4.4
- CACNA1D (calcium voltage-gated channel subunit alpha1 D): cellular pActivity 5.96
- CACNA1F (calcium voltage-gated channel subunit alpha1 F): cellular pActivity 5.96
- CACNA1S (calcium voltage-gated channel subunit alpha1 S): cellular pActivity 5.96
- CHRM1 (cholinergic receptor muscarinic 1): cellular pActivity 5.97
- CHRM2 (cholinergic receptor muscarinic 2): biochemical pActivity 5.31; cellular pActivity 5.85
- CHRM3 (cholinergic receptor muscarinic 3): biochemical pActivity 5.0; cellular pActivity 6.42
- CHRM4 (cholinergic receptor muscarinic 4): cellular pActivity 6.16
- CHRM5 (cholinergic receptor muscarinic 5): cellular pActivity 6.22
- CYP1A2 (cytochrome P450 family 1 subfamily A member 2): biochemical pActivity 5.1
- CYP2C19 (cytochrome P450 family 2 subfamily C member 19): biochemical pActivity 5.1
- CYP2D6 (cytochrome P450 family 2 subfamily D member 6 (gene/pseudogene)): biochemical pActivity 5.1
- CYP3A4 (cytochrome P450 family 3 subfamily A member 4): biochemical pActivity 4.97
- DRD1 (dopamine receptor D1): biochemical pActivity 6.0; cellular pActivity 5.55
- DRD2 (dopamine receptor D2): biochemical pActivity 5.07; cellular pActivity 5.58
- DRD3 (dopamine receptor D3): biochemical pActivity 6.24; cellular pActivity 6.6
- DRD4 (dopamine receptor D4): biochemical pActivity 5.89; cellular pActivity 5.44
- EED (embryonic ectoderm development): biochemical pActivity 4.34
- EGFR (epidermal growth factor receptor): cellular pActivity 5.22
- ERBB2 (erb-b2 receptor tyrosine kinase 2): cellular pActivity 4.88
- FFP: biochemical pActivity 4.6
- FYN (FYN proto-oncogene, Src family tyrosine kinase): cellular pActivity 5.55
- GAA (alpha glucosidase): biochemical pActivity 4.3
- GHSR (growth hormone secretagogue receptor): biochemical pActivity 5.09
- GLRA1 (glycine receptor alpha 1): cellular pActivity 5.38
- HLA-A (major histocompatibility complex, class I, A): biochemical pActivity 5.6
- HRH1 (histamine receptor H1): antagonist; biochemical pActivity 8.52; cellular pActivity 8.26; drug target
- HRH2 (histamine receptor H2): biochemical pActivity 6.39; cellular pActivity 5.78
- HRH3 (histamine receptor H3): biochemical pActivity 4.62
- HRH4 (histamine receptor H4): cellular pActivity 5.1
- HTR1A (5-hydroxytryptamine receptor 1A): biochemical pActivity 6.77; cellular pActivity 5.52
- HTR1B (5-hydroxytryptamine receptor 1B): biochemical pActivity 6.03
- HTR2A (5-hydroxytryptamine receptor 2A): biochemical pActivity 6.82; cellular pActivity 7.7
- HTR2B (5-hydroxytryptamine receptor 2B): biochemical pActivity 6.96; cellular pActivity 7.92
- HTR2C (5-hydroxytryptamine receptor 2C): biochemical pActivity 5.57; cellular pActivity 6.89
- HTR3A (5-hydroxytryptamine receptor 3A): biochemical pActivity 5.32
- HTR5A (5-hydroxytryptamine receptor 5A): biochemical pActivity 5.8
- HTR6 (5-hydroxytryptamine receptor 6): biochemical pActivity 5.54; cellular pActivity 5.66
- HTR7 (5-hydroxytryptamine receptor 7): biochemical pActivity 5.8
- HTT (huntingtin): biochemical pActivity 4.45
- KCNH1 (potassium voltage-gated channel subfamily H member 1): blocker; biochemical pActivity 6.7
- KCNH2 (potassium voltage-gated channel subfamily H member 2): blocker, inhibitor; biochemical pActivity 9.0; cellular pActivity 7.98
- KMT2A (lysine methyltransferase 2A): biochemical pActivity 5.5
- LCK (LCK proto-oncogene, Src family tyrosine kinase): cellular pActivity 4.7
- LMNA (lamin A/C): biochemical pActivity 4.9
- MAPT (microtubule associated protein tau): biochemical pActivity 4.78
- MC3R (melanocortin 3 receptor): biochemical pActivity 4.63; cellular pActivity 4.84
- MC4R (melanocortin 4 receptor): cellular pActivity 4.86
- MC5R (melanocortin 5 receptor): cellular pActivity 5.65
- MEN1 (menin 1): biochemical pActivity 5.5
- MLNR (motilin receptor): biochemical pActivity 6.2
- OPRD1 (opioid receptor delta 1): cellular pActivity 5.12
- OPRK1 (opioid receptor kappa 1): cellular pActivity 5.38
- OPRM1 (opioid receptor mu 1): biochemical pActivity 6.28; cellular pActivity 6.02
- REP: biochemical pActivity 5.25
- RORC (RAR related orphan receptor C): biochemical pActivity 4.75
- SCN5A (sodium voltage-gated channel alpha subunit 5): cellular pActivity 5.62
- SIGMAR1 (sigma receptor chaperone 1): biochemical pActivity 5.9; cellular pActivity 5.84
- SLC47A1 (solute carrier family 47 member 1): cellular pActivity 4.58
- SLC6A2 (solute carrier family 6 member 2): biochemical pActivity 5.34; cellular pActivity 5.86
- SLC6A3 (solute carrier family 6 member 3): biochemical pActivity 5.96; cellular pActivity 6.05
- SLC6A4 (solute carrier family 6 member 4): biochemical pActivity 5.95; cellular pActivity 6.02
- SSTR5 (somatostatin receptor 5): cellular pActivity 5.39
- TACR1 (tachykinin receptor 1): biochemical pActivity 5.33; cellular pActivity 4.94
- TACR2 (tachykinin receptor 2): cellular pActivity 5.76
- TBXA2R (thromboxane A2 receptor): cellular pActivity 4.96
- TMEM97 (transmembrane protein 97): biochemical pActivity 7.02
- TP53 (tumor protein p53): biochemical pActivity 4.9
- USP7 (ubiquitin specific peptidase 7): biochemical pActivity 4.49
